MP:0001168 abnormal prostate gland epithelium morphology
Mus musculus, Enrichr library MGI Mammalian Phenotype 2017

Set type: genes associated with a phenotype

Genes (9):
- Rln1 (relaxin 1)
- Psap (prosaposin)
- Wdr77 (WD repeat domain 77)
- Eaf2 (ELL associated factor 2)
- Prlr (prolactin receptor)
- Nrtn (neurturin)
- Acp3 (acid phosphatase 3)
- Pten (phosphatase and tensin homolog)
- Stat5a (signal transducer and activator of transcription 5A)
